Gene list: PMC4941270-oncotarget-07-15690-s003.xls-down-regulated-Gene Symbol
Species: Homo sapiens
Database: Enrichr library Rummagene signatures
Study: PMC4941270
Set type: gene sets mined from supplementary tables of open-access papers
Resource: https://rummagene.com/

Labelled down (67):
- ADGRG2 (adhesion G protein-coupled receptor G2)
- ALDH3B1 (aldehyde dehydrogenase 3 family member B1)
- ANGPTL4 (angiopoietin like 4)
- ASS1 (argininosuccinate synthase 1)
- ATP9A (ATPase phospholipid transporting 9A)
- B4GALNT4 (beta-1,4-N-acetyl-galactosaminyltransferase 4)
- BATF (basic leucine zipper ATF-like transcription factor)
- BCL6 (BCL6 transcription repressor)
- BIRC3 (baculoviral IAP repeat containing 3)
- BMP6 (bone morphogenetic protein 6)
- C1R (complement C1r)
- C3 (complement C3)
- CA12 (carbonic anhydrase 12)
- CASP1 (caspase 1)
- CDH18 (cadherin 18)
- CEBPB (CCAAT enhancer binding protein beta)
- CEBPD (CCAAT enhancer binding protein delta)
- CFB (complement factor B)
- CRLS1 (cardiolipin synthase 1)
- CTSL (cathepsin L)
- CTSV (cathepsin V)
- DCT (dopachrome tautomerase)
- DNAJC12 (DnaJ heat shock protein family (Hsp40) member C12)
- DUSP1 (dual specificity phosphatase 1)
- EREG (epiregulin)
- FHDC1 (FH2 domain containing 1)
- FKBP10 (FKBP prolyl isomerase 10)
- GDF15 (growth differentiation factor 15)
- HOPX (HOP homeobox)
- IL13RA2 (interleukin 13 receptor subunit alpha 2)
- LAMC1 (laminin subunit gamma 1)
- LY75 (lymphocyte antigen 75)
- LY75-CD302 (LY75-CD302 readthrough)
- MCTP1 (multiple C2 and transmembrane domain containing 1)
- MT1X (metallothionein 1X)
- MT2A (metallothionein 2A)
- MUC1 (mucin 1, cell surface associated)
- NFATC1 (nuclear factor of activated T cells 1)
- NFKBIZ (NFKB inhibitor zeta)
- PAPLN (papilin, proteoglycan like sulfated glycoprotein)
- PER1 (period circadian regulator 1)
- PPARGC1A (PPARG coactivator 1 alpha)
- PPP1R3C (protein phosphatase 1 regulatory subunit 3C)
- PTGES (prostaglandin E synthase)
- PTGS2 (prostaglandin-endoperoxide synthase 2)
- RAP1A (RAP1A, member of RAS oncogene family)
- RASD1 (ras related dexamethasone induced 1)
- SAA1 (serum amyloid A1)
- SAA2 (serum amyloid A2)
- SCG2 (secretogranin II)
- SEL1L3 (SEL1L family member 3)
- SERPINA3 (serpin family A member 3)
- SERPINA5 (serpin family A member 5)
- SERPIND1 (serpin family D member 1)
- SLC14A1 (solute carrier family 14 member 1 (Kidd blood group))
- SLC16A3 (solute carrier family 16 member 3)
- SLCO3A1 (solute carrier organic anion transporter family member 3A1)
- SNED1 (sushi, nidogen and EGF like domains 1)
- SOD2 (superoxide dismutase 2)
- SYNE3 (spectrin repeat containing nuclear envelope family member 3)
- TCIM (transcriptional and immune response regulator)
- TFPI2 (tissue factor pathway inhibitor 2)
- TMEM98 (transmembrane protein 98)
- TNFAIP2 (TNF alpha induced protein 2)
- VNN1 (vanin 1)
- VSTM2L (V-set and transmembrane domain containing 2 like)
- ZFP36 (ZFP36 zinc finger CCCH-type)
